Organism: Homo sapiens
Source: ChEA3, GTEx co-expression library
Content: the 300 genes whose expression follows the factor's most closely across GTEx samples

Co-expressed genes (300):
ZNF527, ZNF383, ZNF283, KRR1, ZNF197, CASP8AP2, ZNF790, TIGD7, TTF1, ZNF543, ALKBH8, ZXDA, ZCCHC4, AP4E1, FAM185A, DDX19A, ZNF134, ZNF84, FAM133B, SHPRH, ZNF45, TRMT61B, ZNF649, OTUD6B, MCPH1,
ZSCAN21, TTC33, HMGN3-AS1, ZNF343, ANAPC10, UBE3A, CWC22, ZNF322, DPH6, UBXN2A, ZNF70, MTX3, GEMIN5, CAPN7, COPS2, ZNF256, RRP15, ZNF234, CNOT4, ZNF805, ZNF530, ALKBH1, VEZT, TRAPPC2B, PRIMPOL,
ICE1, ZNF304, ZNF227, TIMM23B, GEMIN2, ZNF567-DT, RPA1, PCGF6, ZNF566, TTC21B, MTERF3, ZNF225, ATF1, FASTKD2, ZNF420, GIN1, TSTD2, RPS6KB1, MNAT1, ERCC6L2, ZNF71, ABCB7, ANKRD26, NUFIP1, ZNG1B,
ZNF773, DHX29, CUL5, RALGAPA1P1, THUMPD2, ZNF354C, RIF1, ZSCAN20, NUP133, ZNF614, ASNSD1, SNHG21, TRIM32, ABRAXAS2, DET1, NSMCE2, AIRIM, FYTTD1, MTREX, PTCD2, WDCP, SMG1, ZNF584, ZNF41, SRFBP1,
METTL15, ZNF501, ZNF585A, PRKRA, WBP4, RRN3, NAA15, ZNF132, OGFOD1, KTN1-AS1, CNBP, ZC3H12C, RBM27, PARG, ZNF416, HELQ, GPATCH8, WDPCP, GCFC2, PURA, ZNF619, WDR70, RAB3GAP2, NAA25, POLA1,
ZNF550, TEFM, SP4, ZNF623, ZNF287, ZNF146, CDKAL1, RPRD2, RPAP3, ZNF644, MYNN, RMP64, LNPEP, ZNF639, APOOL, GPALPP1, KLHL28, IMMP2L, PRPF18, ABCB10, ZNF347, LATS1, LYSMD1, BRF2, ZNF615,
NR3C1, KLHL20, ABRAXAS1, CLIP1, TGS1, ZNF772, FOXJ3, LIPT1, RIC1, TMEM219, DNAJC24, ZNF879, LINC00630, ZNF155, PPP2R5E, ZNF891, AIMP1, FOXJ2, INTS12, RAP2C-AS1, MED17, STAG1, PYGO1, CDC5L, EPC1,
ZNF81, ZNF253, SMN1, RAB12, POLR1F, STRN3, ZNF235, MTFMT, ZNF484, ZNF568, NOL11, NGDN, ZNF507, STX17, ZNF77, GTPBP8, KPNA6, KPNA4, KANSL2, ZNF573, GNPDA2, SMYD4, RINT1, SNRNP48, KRABD2,
RIOK2, RC3H2, E2F6, SMAD4, RPP14, ZKSCAN8P1, ATE1, RNASEH1, MAP3K7, RAB30-DT, ZC3H7A, EEA1, EPC2, TSTD3P, UTP23, KLHL27, NACA, ZNF699, ZNF181, TBCE, ASH1L, MAP3K20, WDR89, USP14, SATL1,
SLC25A46, ZNF480, ZNF324B, DYRK1A, TYW2, ZBTB6, SMG1P5, NUP54, VPS37A, CDC73, POLK, PPTC7, ANAPC1, AASDH, TAS2R20, ATRX, MED6, RFXAP, KIAA1143, IPO7, ZNF654, ANKRD13C, ZNF180, THRAP3, ZNF778,
METTL25, UPF2, ZNF791, MAP4K3, SMNDC1, SLC16A1-AS1, FERRY3, GLUD1P3, DNAAF10, ZNF16, PLAA, RO60, CHD9, ZNF337-AS1, CUL4A, ZNF502, NAA30, ZNF565, DEK, PUS7, THAP6, PCDHGA6, ZZZ3, MBNL1, ARMC8,
CEP20, MRPS27, ALG11, INO80, TRMT13, ZNF567, MED4, ZNF749, FOXN3, UBR3, PPIG, NAF1, CEP68, ZNF32-AS2, LRCH3, PRMT3, PM20D2, MEMO1, MEF2D, CCDC43, SMG1P1, SLC2A4, SSPN, MITF, NARS2

Transcription factor: ZNF17 (zinc finger protein 17)
